Abnormal Intervertebral Disk Development MP:0005229
Mus musculus, Enrichr library MGI Mammalian Phenotype Level 4 2024

Set type: genes associated with a phenotype
Resource: http://www.informatics.jax.org/

Genes (11):
- Cilk1 (ciliogenesis associated kinase 1)
- Clec3b (C-type lectin domain family 3, member b)
- Hes7 (hes family bHLH transcription factor 7)
- Hspg2 (perlecan (heparan sulfate proteoglycan 2))
- KIAA1217
- Nell1 (NEL-like 1)
- Npr3 (natriuretic peptide receptor 3)
- Pax1 (paired box 1)
- Rpl10a (ribosomal protein L10A)
- Tbx6 (T-box 6)
- Twsg1 (twisted gastrulation BMP signaling modulator 1)
